Organism: Escherichia coli K-12
Source: Gene Ontology annotations
Aspect: molecular function
Evidence codes: EXP inferred from experiment; IBA biological aspect of ancestor; IDA direct assay; IEA electronic annotation

Genes annotated directly (1):
- allE: enables, EXP PMID:19935661; IDA PMID:20038185; IEA; IBA

GO term: ureidoglycine aminohydrolase activity
Catalysis of the reaction: (S)-2-ureidoglycine + H2O = (S)-ureidoglycolate + NH4+.
Identifier: GO:0071522
Parent terms: is a hydrolase activity, acting on carbon-nitrogen (but not peptide) bonds, in linear amidines
